# Methylmalonate Semialdehyde Dehydrogenase Deficiency

Organism: Rattus norvegicus
Source: SMPDB, Enrichment Map gene sets
Note: members projected from human orthologs

Genes (26):
- Abat (4-aminobutyrate aminotransferase)
- Acaa2 (acetyl-CoA acyltransferase 2)
- Acadm (acyl-CoA dehydrogenase medium chain)
- Acads (acyl-CoA dehydrogenase short chain)
- Acadsb (acyl-CoA dehydrogenase, short/branched chain)
- Acat1 (acetyl-CoA acetyltransferase 1)
- Aldh2 (aldehyde dehydrogenase 2 family member)
- Aldh6a1 (aldehyde dehydrogenase 6 family, member A1)
- Aox1 (aldehyde oxidase 1)
- Auh (AU RNA binding methylglutaconyl-CoA hydratase)
- Bcat1 (branched chain amino acid transaminase 1)
- Bckdha (branched chain keto acid dehydrogenase E1 subunit alpha)
- Bckdhb (branched chain keto acid dehydrogenase E1 subunit beta)
- Dbt (dihydrolipoamide branched chain transacylase E2)
- Dld (dihydrolipoamide dehydrogenase)
- Echs1 (enoyl-CoA hydratase, short chain 1)
- Hibadh (3-hydroxyisobutyrate dehydrogenase)
- Hibch (3-hydroxyisobutyryl-CoA hydrolase)
- Hmgcl (3-hydroxy-3-methylglutaryl-CoA lyase)
- Hmgcs2 (3-hydroxy-3-methylglutaryl-CoA synthase 2)
- Hsd17b10 (hydroxysteroid (17-beta) dehydrogenase 10)
- Ivd (isovaleryl-CoA dehydrogenase)
- Mccc1 (methylcrotonyl-CoA carboxylase subunit 1)
- Mccc2 (methylcrotonyl-CoA carboxylase subunit 2)
- Oxct1 (3-oxoacid CoA transferase 1)
- Pccb (propionyl-CoA carboxylase subunit beta)

Identifier: SMP0000384
